Organism: Drosophila melanogaster
Source: Gene Ontology annotations
Aspect: molecular function
Evidence codes: IBA biological aspect of ancestor; IDA direct assay; IEA electronic annotation

Genes annotated directly (3):
- fwd (four wheel drive): enables, IEA; IBA
- Pi4KIIalpha: enables, IDA PMID:12215430; IDA PMID:22791894; IEA; IBA
- Pi4KIIIalpha: enables, IEA; IBA

GO term: 1-phosphatidylinositol 4-kinase activity
Catalysis of the reaction: a 1-phosphatidyl-1D-myo-inositol + ATP = a 1-phosphatidyl-1D-myo-inositol 4-phosphate + ADP + H+.
Identifier: GO:0004430
Synonyms: phosphatidylinositol 4-kinase activity; PI 4-kinase activity; PI4-kinase activity; PI4K; PI4K-alpha activity; PtdIns-4-kinase activity
Parent terms: is a phosphatidylinositol kinase activity
